# COPII-coated vesicle cargo loading

Organism: Homo sapiens
Source: Harmonizome dataset GO Biological Process Annotations 2025
Set type: biological process
Association: gene-biological process associations from curated gene annotations
Measurement: association by literature curation

Genes (17):
CIDEB, MIA3, RAB1A, SAR1A, SAR1B, SCAP, SEC13, SEC23A, SEC23B, SEC24A, SEC24B, SEC24C, SEC24D, SEC31A, SEC31B, SURF4, TBC1D20

Link: http://amigo.geneontology.org/amigo/term/GO:0090110
